Organism: Saccharomyces cerevisiae S288C
Source: Gene Ontology annotations
Aspect: cellular component
Evidence codes: IBA biological aspect of ancestor

Genes annotated directly (1):
- RTC1 (Rtc1p): part of, IBA

GO term: GATOR2 complex
A multiprotein subcomplex of the GATOR complex that regulates TORC1 signaling by interacting with the Rag GTPase. In human, this complex consists of WDR24, WDR59, MIOS, SEH1L, and SEC13. In S. cerevisiae, this complex is referred to as SEACAT and contains the Sea2p, Sea3p, Sea4p, Seh1p, Sec13p proteins.
Identifier: GO:0061700
Synonyms: SEACAT complex
Parent terms: is a protein-containing complex; part of Seh1-associated complex
